# medial temporal lobe

Organism: Homo sapiens
Source: Harmonizome dataset TISSUES Text-mining Tissue Protein Expression Evidence Scores
Set type: tissue
Association: protein-tissue associations from automated text-mining of biomedical literature
Measurement: association by text-mining

The medial temporal lobes are near the Sagittal plane that divides left and right cerebral hemispheres and are thought to be involved in episodic, declarative memory. (BRENDA Tissue and Enzyme Source Ontology, BTO_0004477)

Genes (110):
- APOE (apolipoprotein E)
- SLC25A3 (solute carrier family 25 member 3)
- CLSTN2 (calsyntenin 2)
- WWC1 (WW and C2 domain containing 1)
- DOP1B (DOP1 leucine zipper like protein B)
- SMUG1 (single-strand-selective monofunctional uracil-DNA glycosylase 1)
- MAPT (microtubule associated protein tau)
- CDR1 (cerebellar degeneration related 1)
- TARDBP (TAR DNA binding protein)
- BDNF (brain derived neurotrophic factor)
- TOMM40 (translocase of outer mitochondrial membrane 40)
- CA4 (carbonic anhydrase 4)
- GRN (granulin precursor)
- CDR2 (cerebellar degeneration related protein 2)
- GUCY1A1 (guanylate cyclase 1 soluble subunit alpha 1)
- CGA (glycoprotein hormones, alpha polypeptide)
- SYP (synaptophysin)
- APOC1 (apolipoprotein C1)
- CAMTA1 (calmodulin binding transcription activator 1)
- KRT31 (keratin 31)
- PSEN1 (presenilin 1)
- RABEP1 (rabaptin, RAB GTPase binding effector protein 1)
- ACER3 (alkaline ceramidase 3)
- FGFR3 (fibroblast growth factor receptor 3)
- SLC6A4 (solute carrier family 6 member 4)
- ADAT2 (adenosine deaminase tRNA specific 2)
- DAOA (D-amino acid oxidase activator)
- APP (amyloid beta precursor protein)
- GRIA1 (glutamate ionotropic receptor AMPA type subunit 1)
- MTA3 (metastasis associated 1 family member 3)
- FOS (Fos proto-oncogene, AP-1 transcription factor subunit)
- SNCA (synuclein alpha)
- ADCYAP1R1 (ADCYAP receptor type I)
- COMT (catechol-O-methyltransferase)
- ZNF804A (zinc finger protein 804A)
- GMFB (glia maturation factor beta)
- PHF1 (PHD finger protein 1)
- TSNAX (translin associated factor X)
- DHX9 (DExH-box helicase 9)
- ATP6V0C (ATPase H+ transporting V0 subunit c)
- MTR (5-methyltetrahydrofolate-homocysteine methyltransferase)
- BCHE (butyrylcholinesterase)
- LRCH4 (leucine rich repeats and calponin homology domain containing 4)
- CPLX1 (complexin 1)
- INTS11 (integrator complex subunit 11)
- GAP43 (growth associated protein 43)
- PTPRG (protein tyrosine phosphatase receptor type G)
- CPLX2 (complexin 2)
- NCBP1 (nuclear cap binding protein subunit 1)
- PPCS (phosphopantothenoylcysteine synthetase)
- PVALB (parvalbumin)
- CACNA1C (calcium voltage-gated channel subunit alpha1 C)
- AATF (apoptosis antagonizing transcription factor)
- VPREB1 (V-set pre-B cell surrogate light chain 1)
- NLGN1 (neuroligin 1)
- CHM (CHM Rab escort protein)
- ATG12 (autophagy related 12)
- CHRM1 (cholinergic receptor muscarinic 1)
- FZD2 (frizzled class receptor 2)
- CLU (clusterin)
- SLC25A19 (solute carrier family 25 member 19)
- ADAM2 (ADAM metallopeptidase domain 2)
- AHSG (alpha 2-HS glycoprotein)
- CAMK2A (calcium/calmodulin dependent protein kinase II alpha)
- CKAP2 (cytoskeleton associated protein 2)
- MRI1 (methylthioribose-1-phosphate isomerase 1)
- GRIN2B (glutamate ionotropic receptor NMDA type subunit 2B)
- PPP1R9B (protein phosphatase 1 regulatory subunit 9B)
- SRCIN1 (SRC kinase signaling inhibitor 1)
- RELN (reelin)
- RASGRP1 (RAS guanyl releasing protein 1)
- RICTOR (RPTOR independent companion of MTOR complex 2)
- WRN (WRN RecQ like helicase)
- MAPK14 (mitogen-activated protein kinase 14)
- SHMT2 (serine hydroxymethyltransferase 2)
- DISC1 (DISC1 scaffold protein)
- NAA10 (N-alpha-acetyltransferase 10, NatA catalytic subunit)
- DRD2 (dopamine receptor D2)
- ARC (activity regulated cytoskeleton associated protein)
- TRPC5 (transient receptor potential cation channel subfamily C member 5)
- CA14 (carbonic anhydrase 14)
- SLC7A11 (solute carrier family 7 member 11)
- CA1 (carbonic anhydrase 1)
- WDR20 (WD repeat domain 20)
- GRIN2A (glutamate ionotropic receptor NMDA type subunit 2A)
- GRM5 (glutamate metabotropic receptor 5)
- OPA1 (OPA1 mitochondrial dynamin like GTPase)
- GRIN2D (glutamate ionotropic receptor NMDA type subunit 2D)
- TOB1 (transducer of ERBB2, 1)
- GAD2 (glutamate decarboxylase 2)
- SRPX2 (sushi repeat containing protein X-linked 2)
- CSTB (cystatin B)
- JMJD6 (jumonji domain containing 6, arginine demethylase and lysine hydroxylase)
- SHMT1 (serine hydroxymethyltransferase 1)
- UBA52 (ubiquitin A-52 residue ribosomal protein fusion product 1)
- PPP1R1B (protein phosphatase 1 regulatory inhibitor subunit 1B)
- PRSS21 (serine protease 21)
- OPRL1 (opioid related nociceptin receptor 1)
- TYROBP (transmembrane immune signaling adaptor TYROBP)
- ARPP21 (cAMP regulated phosphoprotein 21)
- DRD3 (dopamine receptor D3)
- TACR1 (tachykinin receptor 1)
- GRIK1 (glutamate ionotropic receptor kainate type subunit 1)
- DCXR (dicarbonyl and L-xylulose reductase)
- IFT122 (intraflagellar transport 122)
- HSPA9 (heat shock protein family A (Hsp70) member 9)
- MBP (myelin basic protein)
- POLI (DNA polymerase iota)
- CPB2 (carboxypeptidase B2)
- PRSS3 (serine protease 3)
